Organism: Homo sapiens
Source: Enrichr library Rummagene transcription factors
Set type: gene sets mined from supplementary tables of open-access papers
Resource: https://rummagene.com/

Genes (37):
SKA3 SLAMF7 SLC12A2 SLC12A4 SLC14A1 SLC15A2 SLC1A1 SLC1A3 SLC22A5 SLC25A37 SLC25A41 SLC25A5 SLC26A9 SLC27A6 SLC29A1 SLC2A1 SLC2A5 SLC37A4 SLC39A2 SLC4A11 SLC5A1 SLC5A3 SLC5A5 SLC6A3 SLC7A2
SMAD2 SMC4 SMG1 SMPD2 SNIP1 SNRPA1 SNRPC SNRPD3 SNX13 SNX19 SNX7 SOAT2

Set: PMC4371880-12885 2015 Article 1101.pdf-13-SIX2 SIX2
Study: PMC4371880
